Gene list: PMC3001953__F2
Species: Homo sapiens
Database: Harmonizome dataset PFOCR Pathway Figure Associations 2024
Description: EGFR-mutated lung cancer: a paradigm of molecular oncology (Pathway Figure Optical Character Recognition, )
Study: PMC3001953
Link: https://pfocr.wikipathways.org/figures/PMC3001953__F2.html
Set type: pathway
Association: protein-pathway associations extracted from figures in published literature
Measurement: association by literature curation

Genes (7):
DUSP6 MTOR DUSP8 DUSP4 GRB2 CCND1 DUSP1
